fatty acid homeostasis
Rattus norvegicus, Gene Ontology annotations

Any process involved in the maintenance of an internal steady state of fatty acid within an organism or cell.

Identifier: GO:0055089
Parent terms: is a lipid homeostasis
Aspect: biological process
Evidence codes: IDA direct assay; IEA electronic annotation; IMP mutant phenotype; ISO sequence orthology; ISS sequence or structural similarity

Genes annotated directly (10):
- Prkaa2 (protein kinase AMP-activated catalytic subunit alpha 2): involved in, IDA PMID:11724780; IEA
- Got1 (glutamic-oxaloacetic transaminase 1): acts upstream of or within, ISO
- Gpam (glycerol-3-phosphate acyltransferase, mitochondrial): acts upstream of or within, ISO
- Mlxipl (MLX interacting protein-like): involved in, IMP PMID:11724780
- Adora1 (adenosine A1 receptor): involved in, IDA PMID:15220221
- Dgat2 (diacylglycerol O-acyltransferase 2): involved in, IEA; ISO
- Prkaa1 (protein kinase AMP-activated catalytic subunit alpha 1): involved in, IDA PMID:11724780; IEA
- Enpp7 (ectonucleotide pyrophosphatase/phosphodiesterase 7): involved in, ISS; ISO
- Xbp1 (X-box binding protein 1): involved in, ISS; ISO
- Pold1 (DNA polymerase delta 1, catalytic subunit): involved in, ISS; ISO

Genes annotated directly: involved in, ISO (7):
Mir132, Apoe, Sirt1, Dgat1, Ins2, Nr1h4, Abcd1
